Organism: Homo sapiens
Source: RegNetwork

Targets (1):
- HSPA14 (heat shock protein family A (Hsp70) member 14)

Regulator: DNAJC2 (DnaJ heat shock protein family (Hsp40) member C2)
